Organism: Homo sapiens
Source: Rat Genome Database disease ontology annotations
Evidence codes: EXP inferred from experiment; IEP expression pattern

Genes annotated directly (2):
- APP (amyloid beta precursor protein): EXP from CTD PMID:35247505
- IL1RN (interleukin 1 receptor antagonist): IEP PMID:9152064

Further genes annotated to more specific terms (9):
KAT6B, ROBO1, ABCC6, COL4A1, ZNF408, COL2A1, SETD5, POMC, F10

Disease: Eye Manifestations
Ocular disorders attendant upon non-ocular disease or injury.
Identifier: DOID:9001020
Synonyms: Eye Manifestation
Parent terms: is a eye disease; is a Signs and Symptoms
Child terms with annotated genes: NEUROOCULORENAL SYNDROME (1); Eye Pain (1); Eye Hemorrhage (7)
